Organism: Rattus norvegicus
Source: miEAA, miRTarBase mature

microRNAs (1):
rno-miR-130b-3p

microRNA set: Cyld
